ZNF883 (Homo sapiens): relations recorded in curated interaction databases

ZNF883 interacts with CCDC125 (IntAct/BioGRID) [PMID 32296183].